Experiment (factor, cell type, genome): GABPA H1HESC HG19
Species: Homo sapiens
Database: ChEA3, ENCODE ChIP-seq library
Content: genes bound by the factor in one ENCODE ChIP-seq experiment

Putative targets (1362):
AAAS, AAK1, AATF, ABCA3, ABHD13, ABHD17A, ABO, ACAD11, ACBD5, ACER2, ACOT8, ACOX3, ACP2, ACSF3, ACTR2, ADAM17, ADAMTS14, ADAT2, ADGRA1, ADGRA2, ADM2, ADPRS, ADRA2A, ADRA2B, ADSL,
AFG2A, AGK, AGO3, AIRE, AKAP17A, ALDH5A1, ALG10, ALG10B, ALG3, ALKAL1, ALKBH1, ALKBH3, ALYREF, AMD1, ANAPC11, ANKRD16, ANKRD39, ANKRD40, ANXA11, AP1B1, AP1M1, AP2A2, APEH, APOM, APPL2,
APTX, AQR, AREL1, ARFGAP1, ARFIP1, ARFIP2, ARFRP1, ARHGDIA, ARIH2, ARL16, ARL5B, ARPC2, ARPC3, ARPC5L, ASAH2B, ASB1, ASB3, ASB6, ASPSCR1, ASXL1, ATF7IP2, ATG16L1, ATG2B, ATP13A1, ATP2A3,
ATP5MK, ATP6V0A2, ATP6V1D, ATXN10, ATXN2, AUP1, AURKAIP1, AVEN, B3GALT6, B3GAT3, B3GLCT, B4GALT7, BABAM1, BARX2, BBS10, BBS4, BCAT2, BEND3, BET1L, BIN3, BIRC6, BLZF1, BMP7, BMP8A, BMP8B,
BMS1P4, BOD1L1, BOK, BPGM, BRD9, BRF2, BRIX1, BTF3, BUD13, BYSL, C1QTNF12, C2CD3, CABP1, CACNA1B, CALU, CARS1, CASZ1, CAVIN1, CCAR2, CCDC15, CCDC152, CCDC25, CCDC28A, CCDC39, CCDC47,
CCDC51, CCDC57, CCDC71, CCDC77, CCDC9, CCT6B, CCT7, CCZ1B, CDC123, CDC26, CDC37, CDC37L1, CDCA5, CDCP1, CDH23, CDK5RAP1, CDK7, CDK9, CDKL3, CELF1, CENPP, CENPQ, CES2, CFAP46, CFAP57,
CFAP74, CFL1, CGGBP1, CHCHD2, CHCHD5, CHMP1A, CHMP5, CHMP6, CHST13, CHSY1, CHTF8, CHUK, CIAO1, CIAO2B, CIB2, CIRSR, CLASRP, CLCF1, CLDN23, CLINT1, CLNS1A, CLSTN2, CLTC, CMPK2, CNOT10,
CNST, CNTN2, CNTROB, COA4, COA5, COG3, COG8, COMMD2, COPS2, COPS3, COPS7A, COPS7B, COPS9, COQ4, COTL1, COX10, COX16, COX5B, COX6A1, COX6B1, COX8A, CPEB3, CPSF7, CPTP, CRACR2A,
CREB3, CRK, CSNK1G1, CSNK2A1, CSTF2, CSTF2T, CSTF3, CTDNEP1, CTNNB1, CTR9, CTU1, CUL4A, CUTC, CWC15, CWC25, CWH43, CXADR, CYP4V2, DBNL, DCAF10, DCDC1, DCP1A, DCTN3, DCTN5, DCUN1D5,
DDOST, DDX18, DDX19A, DDX21, DDX24, DDX27, DDX46, DDX47, DDX50, DDX59, DEF8, DENND4B, DENND6B, DHX30, DHX33, DHX36, DHX38, DHX57, DHX8, DIAPH3, DIDO1, DIS3, DIS3L2, DISP1, DISP3,
DLEC1, DLST, DMAP1, DMTF1, DMWD, DNAAF5, DNAH7, DNAJA1, DNAJB6, DNAJB9, DNAJC14, DNAJC2, DNAJC24, DNLZ, DNMT3A, DPAGT1, DPH2, DPH3, DPH7, DPM3, DPP7, DPP9, DPY19L4, DR1, DRG2,
DROSHA, DSP, DSTYK, DTD1, DTWD1, DTYMK, DXO, E2F4, EAF1, EARS2, ECD, ECE1, ECE2, ECEL1, EDC3, EDC4, EEF1A2, EEF1B2, EEF2K, EEFSEC, EFCAB7, EFNA2, EIF2B1, EIF2B2, EIF3F,
EIF3G, EIF3H, EIF3I, EIF3L, EIF3M, EIF6, ELAC1, ELAC2, ELMOD2, ELOA, ELOC, EMC4, EME1, ENDOG, ENG, ENTR1, EPN1, EPS8, ERCC6L2-AS1, ERI2, ERLEC1, ERMP1, ERN1, ERO1A, ERP44,
EXD2, EXD3, EXOC1, EXOC2, EXOC3, EXOSC3, EXOSC4, EXOSC6, EYA3, FAF2, FAM114A2, FAM120B, FAM149B1, FAM174B, FAM32A, FAM43A, FAM8A1, FANCA, FANCI, FANCM, FARSA, FASN, FASTKD5, FBXL18, FBXO22,
FBXO28, FBXO38, FBXO41, FBXW11, FBXW8, FCF1, FEN1, FES, FEZ1, FFAR4, FGF22, FGFR3, FIBCD1, FKBP2, FLAD1, FN3K, FOXRED1, FRA10AC1, FRS2, FYRD1, G2E3, GABARAPL2, GALK2, GALR2, GAMT,
GASK1A, GATA4, GATAD1, GBA2, GBGT1, GCC2, GCN1, GDAP1, GEMIN7, GEMIN8, GFM1, GFM2, GFOD3P, GGTA1P, GIN1, GLB1L3, GLI4, GLT8D1, GLYCTK, GNAI3, GNAL, GNAS-AS1, GNB1, GNG13, GNL2,
GNMT, GNPTG, GOLGA1, GOLGB1, GOSR2, GPATCH8, GPR139, GPS2, GRM6, GRPEL2, GSTCD, GSTP1, GTF2A2, GTF2H3, GTF3C3, GTF3C5, GTPBP4, GUSBP1, H2AX, HAP1, HARS1, HARS2, HAT1, HAUS6, HCCS,
HDDC3, HDHD2, HEBP2, HELQ, HES5, HGS, HIC1, HIF1AN, HIGD2B, HIRA, HM13, HMGXB3, HNRNPA1L2, HPS6, HR, HRH3, HSBP1, HSBP1L1, HSF2BP, HSF4, HSPE1, HSPE1-MOB4, HUS1, IDH3B, IER2,
IFT20, IFT22, IFT56, IFT70B, IGHMBP2, IL6R, IMPACT, ING4, INO80B, INO80B-WBP1, INPP5K, INSIG2, INTS1, INTS12, INTS5, IPO4, IPO7, IPPK, IQCE, IRF5, ITGB1BP1, ITGB3, ITGB3BP, ITGB5, ITPA,
JMJD4, JMJD8, JPX, JUNB, KANK4, KAT8, KATNIP, KBTBD4, KCNQ2, KCTD10, KCTD5, KDM4D, KHDC4, KIF14, KIF23, KLHDC2, KLHDC4, KLHL20, KLHL27, KLHL28, KLRG2, KRR1, KRT10-AS1, KYAT1, LAD1,
LARP4, LARS1, LCN10, LDAF1, LEPROTL1, LETM1, LGR6, LHX3, LIG4, LINC00115, LINC00265, LINC00526, LLPH, LMAN2, LNP1, LONP1, LONP2, LPCAT1, LRRC47, LRRC49, LRRC8A, LRRFIP2, LRRN2, LSG1, LTN1,
LTV1, LUC7L2, LUZP6, LYPLA2, LZTFL1, M6PR, MAD1L1, MAFA, MAGEF1, MAGOH, MAK16, MAN1A2, MANBAL, MAP3K13, MAPK1IP1L, MAPKAP1, MARCHF5, MARCHF6, MARK3, MBTPS2, MCAT, MCM8, MCRS1, MDH2, MDM4,
MDN1, MED10, MED15, MED17, MED18, MED20, MED23, MED31, MED6, MED8, METTL14, METTL25B, METTL2A, METTL2B, METTL3, METTL6, METTL9, MFAP3, MGAT2, MIEF1, MIF4GD, MIGA1, MIMS1, MINDY3, MIOS,
MIR1181, MIR124-3, MIR1247, MIR203B, MIR2861, MIR3124, MIR4519, MIR4745, MIR4754, MKRN2, MKX, MLXIP, MMP17, MMP23B, MMUT, MOCOS, MOCS3, MORC3, MORN2, MPZL3, MRM2, MRPL12, MRPL16, MRPL20, MRPL21,
MRPL23, MRPL24, MRPL27, MRPL28, MRPL3, MRPL30, MRPL33, MRPL39, MRPL40, MRPL43, MRPL44, MRPL47, MRPL48, MRPL51, MRPL58, MRPS10, MRPS18A, MRPS18C, MRPS2, MRPS21, MRPS22, MRPS23, MRPS31, MST1R, MTERF1,
MTERF4, MTF1, MTIF2, MTMR14, MTMR9, MTOR, MTPN, MTRF1, MTRF1L, MTX3, MUC6, MUL1, MYO19, N4BP3, NAA20, NABP2, NADSYN1, NAPRT, NAXD, NBPF3, NCBP2, NCLN, NCSTN, NDOR1, NDUFAF1,
NDUFB7, NDUFB9, NDUFS1, NDUFS3, NECAP2, NEDD1, NEK9, NELFB, NFATC2, NFS1, NGDN, NGRN, NHLRC4, NIN, NIP7, NIPBL, NIT1, NKAIN3, NKAP, NKAPP1, NKIRAS2, NME1, NME1-NME2, NME7, NMNAT1,
NOC3L, NOL10, NOL12, NOL7, NOM1, NOP16, NOP53, NOSIP, NOTCH1, NOTUM, NPDC1, NPLOC4, NR1H2, NRXN2, NSL1, NSMCE1, NSUN5, NSUN6, NTHL1, NUDT1, NUDT21, NUDT6, NUF2, NUP107, NUP214,
NUP35, NUP54, NUTF2, NXT1, OCIAD1, OPLAH, ORC3, OSBPL11, OST4, OTOP3, OTUD3, OTUD5, OVCA2, P4HB, PAFAH1B2, PALB2, PARL, PARP4, PCDHAC1, PCID2, PCSK9, PCYT1A, PDCD11, PDCD6, PDCD6IP,
PDE12, PDF, PDPK1, PDSS1, PEDS1, PEDS1-UBE2V1, PEX11A, PEX26, PEX3, PEX6, PFDN2, PGAM5, PGAP3, PGGT1B, PGS1, PHAX, PHF5A, PHOSPHO2, PHRF1, PIBF1, PICK1, PIEZO1, PIGG, PIGL, PIGM,
PIGQ, PIGW, PIGY, PIH1D2, PIK3C3, PIK3R4, PITPNA, PKM, PKN3, PLAAT3, PLD3, PLEKHM3, PLEKHN1, PLPBP, PMM2, PMPCA, PMPCB, PMS2P3, PNISR, PNPLA4, POFUT2, POLDIP2, POLDIP3, POLL, POLR2C,
POLR2H, POLR2K, POLR2M, POLR3B, POLR3D, POM121C, POMP, PPHLN1, PPIB, PPIC, PPID, PPIEL, PPIG, PPIH, PPIL3, PPM1G, PPM1M, PPP6C, PRDM4, PRKAB1, PRKCSH, PRPF18, PRPF3, PRPF4, PRPF6,
PRR5-ARHGAP8, PRSS21, PRSS30P, PSMA6, PSMB1, PSMB4, PSMB7, PSMC1, PSMC5, PSMD11, PSMD3, PSMD6, PSMD9, PSMG3, PSMG3-AS1, PTAR1, PTK2B, PTK6, PTPDC1, PTPRE, PUF60, PUM3, PUS1, PWP2, PYCR2,
PYGO2, QRICH2, R3HCC1, RAB11A, RAB40C, RAB5A, RAB5C, RAB7A, RABGEF1, RACK1, RAD1, RALA, RAP2C, RARS1, RARS2, RASA3, RASSF5, RBAK, RBM28, RBM3, RBM34, REEP4, RER1, REXO4, RFC2,
RFC4, RFXANK, RGS5, RGS9, RHOT2, RIN3, RING1, RIOK1, RMDN1, RMND5B, RNASEH1, RNASEH1-DT, RNF121, RNF123, RNF180, RNF185, RNF20, RNF207, RNF4, RNMT, ROMO1, ROR2, RPF1, RPF2, RPL27,
RPL29, RPL30, RPL31, RPL32, RPL34, RPL35, RPL37, RPL38, RPL4, RPL41, RPL8, RPP14, RPS13, RPS14, RPS16, RPS19BP1, RPS20, RPS21, RPS26, RPS3, RPS4Y1, RPS6, RPS7, RPSA, RRN3,
RRP12, RRP15, RRP1B, RRS1, RSAD1, RSL1D1, RTTN, SAP30L, SAP30L-AS1, SAR1A, SAR1B, SART1, SASS6, SBDSP1, SBNO2, SCAND2P, SCAND3, SCO1, SCRN3, SDAD1, SDC1, SDHAF2, SDHC, SDHD, SDR39U1,
SEC13, SEC14L1, SEC22B, SEC23IP, SEC24C, SEC31A, SEC61G, SECISBP2, SELENOK, SEMA3F, SEMA7A, SENP7, SERBP1, SERP1, SETD6, SEZ6, SF3A1, SF3A3, SF3B2, SF3B5, SGPL1, SGTA, SH2B1, SH3BP5L, SH3GL2,
SHQ1, SIRT6, SLC12A7, SLC15A4, SLC16A3, SLC19A1, SLC25A10, SLC25A24, SLC25A32, SLC25A46, SLC30A6, SLC30A9, SLC33A1, SLC35A2, SLC35A3, SLC35D3, SLC35H1, SLC38A10, SLC39A3, SLC4A3, SLC52A2, SLC60A2, SLC66A2, SLC75A1, SLF1,
SLIRP, SLX9, SMG7-AS1, SMG8, SMIM26, SMU1, SMUG1, SNF8, SNHG20, SNHG6, SNHG7, SNRNP200, SNRNP27, SNRPA1, SNRPB, SNRPB2, SNRPD1, SNRPE, SNX18, SNX19, SNX4, SP2, SPAG6, SPAG8, SPATA2,
SPATA20, SPG11, SPICE1, SPON1, SPPL2A, SPSB3, SPTLC2, SPTY2D1, SRBD1, SRMS, SRP14, SRP19, SRP72, SRPRA, SSBP1, SSR2, SSTR4, SSU72, ST14, ST8SIA2, STAM2, STAMBP, STARD3, STEAP1B, STK11IP,
STK38L, STK4, STOML2, STRAP, STX11, STX18, STX18-AS1, STYXL1, SUMO1, SUPT16H, SUPT20H, SUPT4H1, SURF1, SURF2, SURF4, SVIL, SYF2, SYMPK, SYNJ1, SYT9, SYVN1, SZT2, TACO1, TAF10, TAF12,
TAF13, TAF1A, TAF1C, TAF2, TATDN1, TATDN3, TBC1D13, TBC1D15, TBC1D19, TBC1D22A, TBC1D9B, TBL3, TBP, TCF7, TCOF1, TDG, TECPR1, TEFM, TES, TEX22, TFB1M, TFB2M, TFG, TFIP11, TGS1,
THAP10, THAP5, THOC5, THSD1P1, THUMPD3, TIMM10B, TIMM8B, TIMMDC1, TLL2, TLN1, TM7SF2, TM9SF1, TM9SF3, TMA7, TMBIM6, TMC5, TMC6, TMCO1, TMED10, TMEM101, TMEM127, TMEM128, TMEM161B, TMEM167A, TMEM179,
TMEM179B, TMEM186, TMEM198B, TMEM203, TMEM208, TMEM222, TMEM234, TMEM60, TMEM69, TMEM9B, TMUB2, TMX3, TNFAIP1, TNFRSF1B, TNFSF9, TOB2P1, TOMM20, TOMM22, TOMM5, TOMM6, TOP3A, TOP3B, TOR1A, TOR1AIP2, TOR1B,
TOX4, TPD52L2, TPRKB, TRA2B, TRAF1, TRAIP, TRAPPC1, TRAPPC10, TRAPPC12, TRAPPC2B, TRAPPC4, TRAPPC6B, TRIM44, TRIM67, TRIP13, TRIP4, TRMT10C, TRMT11, TRMT13, TRMT2A, TRMT44, TRMT6, TSC22D4, TSLIG1, TSLIG3B,
TSNAX, TSNAX-DISC1, TSTD1, TTC1, TTC17, TTC23L, TTC31, TTC4, TTC9C, TTF1, TTI1, TTPAL, TUBGCP4, TUBGCP6, TUFM, TUSC2, TUT1, TVP23B, TYW2, TYW5, U2SURP, UBA2, UBA52, UBAC1, UBE2F,
UBE2F-SCLY, UBE2G2, UBE2J2, UBE2V2, UBE4A, UBL5, UBL7, UBOX5, UBR4, UBXN2B, UCK1, UGGT1, UNC50, UNC5A, UNC5B, UPF1, URB1, URM1, USE1, USP11, USP30, USP38, USPL1, UTP11, UTP23,
UTP3, UTP4, UTP6, VAC14, VIRMA, VMA21, VPS25, VPS26C, VPS28, VPS37B, VPS37C, VPS53, VPS72, VTA1, VWA8, WARS1, WBP11, WDR24, WDR25, WDR31, WDR36, WDR48, WDR53, WDR55, WDR70,
WDR73, WDR83OS, WDR90, WDR93, WRAP73, XBP1, XPO6, XRCC4, XRN2, XTBD1, YAE1, YBEY, YIPF2, YIPF4, YJU2, YKT6, YME1L1, ZBED8L, ZBTB11, ZBTB26, ZBTB3, ZBTB37, ZBTB43, ZBTB45, ZBTB6,
ZC3H13, ZC3H7B, ZC3HC1, ZCCHC9, ZCRB1, ZDHHC4, ZDHHC7, ZER1, ZFP3, ZFP41, ZFP62, ZFPL1, ZKSCAN1, ZKSCAN4, ZKSCAN7, ZKSCAN8, ZMPSTE24, ZNF112, ZNF114, ZNF121, ZNF132, ZNF135, ZNF136, ZNF16, ZNF17,
ZNF2, ZNF202, ZNF205, ZNF22, ZNF221, ZNF226, ZNF227, ZNF229, ZNF23, ZNF235, ZNF239, ZNF251, ZNF252P, ZNF256, ZNF26, ZNF264, ZNF266, ZNF284, ZNF3, ZNF324B, ZNF333, ZNF341, ZNF343, ZNF35, ZNF384,
ZNF396, ZNF397, ZNF398, ZNF408, ZNF416, ZNF419, ZNF425, ZNF45, ZNF460, ZNF461, ZNF470, ZNF485, ZNF490, ZNF493, ZNF502, ZNF511, ZNF513, ZNF517, ZNF530, ZNF543, ZNF549, ZNF561, ZNF564, ZNF568, ZNF569,
ZNF580, ZNF585B, ZNF594, ZNF599, ZNF616, ZNF622, ZNF671, ZNF696, ZNF7, ZNF70, ZNF707, ZNF76, ZNF767P, ZNF77, ZNF770, ZNF772, ZNF773, ZNF776, ZNF778, ZNF783, ZNF785, ZNF786, ZNF791, ZNF814, ZNF815P,
ZNF829, ZNF830, ZNF846, ZNHIT2, ZPR1, ZRANB2, ZSCAN12, ZSCAN22, ZSCAN23, ZSCAN9, ZSWIM3, ZSWIM8
